Organism: Homo sapiens
Source: Probes & Drugs

Targets (7):
- GRIN1 (glutamate ionotropic receptor NMDA type subunit 1): biochemical pActivity 4.91
- GRIN2A (glutamate ionotropic receptor NMDA type subunit 2A): biochemical pActivity 4.91
- GRIN2B (glutamate ionotropic receptor NMDA type subunit 2B): biochemical pActivity 4.91
- GRIN2C (glutamate ionotropic receptor NMDA type subunit 2C): biochemical pActivity 4.91
- GRIN2D (glutamate ionotropic receptor NMDA type subunit 2D): biochemical pActivity 4.91
- GRIN3A (glutamate ionotropic receptor NMDA type subunit 3A): biochemical pActivity 4.91
- GRIN3B (glutamate ionotropic receptor NMDA type subunit 3B): biochemical pActivity 4.91

Compound: LEVOXADROL
